Gene list: adamtsl4
Organism: Homo sapiens
Source: Harmonizome dataset GeneRIF Biological Term Annotations
Set type: biological term
Association: gene-biological term associations from literature-supported statements describing functions of genes
Measurement: association by literature curation
ADAMTS-like 4. This gene is a member of ADAMTS (a disintegrin and metalloproteinase with thrombospondin motifs)-like gene family and encodes a protein with seven thrombospondin type 1 repeats. The thrombospondin type 1 repeat domain is found in many proteins with diverse biological functions including cellular adhesion, angiogenesis, and patterning of the developing nervous system. Alternate transcriptional splice variants, encoding different isoforms, have been characterized. [provided by RefSeq, Sep 2014] (NCBI Entrez Gene Database, 54507)

Genes (2):
FBN1, ADAMTSL4
